Phenotype: Thin toenail
Species: Homo sapiens
Database: Human Phenotype Ontology gene annotations
Description: Toenail that appears thin when viewed on end.
Identifier: HP:0012746
Parent terms: is a Thin nail; is a Abnormal toenail morphology

Genes with this phenotype in their diseases (1):
- MSX1 (msh homeobox 1): Hypodontia-dysplasia of nails syndrome (ORPHA:2228, very frequent)
